Compound: Chinini sulfas
Species: Homo sapiens
Database: DSigDB
Evidence: approved drug, PubChem bioassay activity

Targets (5):
- AHR (aryl hydrocarbon receptor): AhR Potency (uM) 5.62256 uM; Potency 5.9557 uM
- AR (androgen receptor): Potency 29.8493 uM
- ESR1 (estrogen receptor 1): Potency 33.4915 uM
- NR3C1 (nuclear receptor subfamily 3 group C member 1): Ratio Potency (uM) 23.9145 uM
- TDP1 (tyrosyl-DNA phosphodiesterase 1): Potency 11.8856 uM; Potency 16.7889 uM
